aceruloplasminemia
Homo sapiens, Alliance of Genome Resources disease annotations

An iron metabolism disease that has material basis in a mutation in the ceruloplasmin gene characterized by progressive neurodegeneration of the retina and basal ganglia and diabetes mellitus.

Identifier: DOID:0050711
Synonyms: CP-RELATED CONDITION; DEFICIENCY OF FERROXIDASE; familial apoceruloplasmin deficiency; hereditary hypoceruloplasminemia; NBIA10; neurodegeneration with brain iron accumulation-10
Parent terms: is a autosomal recessive disease; is a neurodegenerative disease; is a iron metabolism disease; is a inherited metabolic disorder
Evidence codes: IAGP association of genotype and phenotype; IEA electronic annotation

Associated genes (1):
- CP (ceruloplasmin): implicated via orthology, IEA based on Cp (Mmu) | implicated, IAGP
